Transcription factor: Ebf2 (early B cell factor 2) (part 5 of 5)
Species: Mus musculus
Database: UniBind robust binding sites
Method: ChIP-seq peaks with a well-placed motif match, within 1000 bases of a transcription start site; from most of the collection's experiments

Genes with a site, most supported first, continued:
Tle1, C630043F03Rik, Frmd3, Gm11409, Zdhhc21, Snapc3, Gm11414, Sh3gl2, Rps6, Slc24a2, Focad, Hacd4, Klhl9, Gm26566, Gm13288, Ifna4, Gm12607, Gm12608, ENSMUSG00000098669, Dmrta1, Tek, Eqtn, Cyp2j6, 0610025J13Rik, Kank4,
I0C0044D17Rik, ENSMUSG00000070891, Gm12685, Gm12686, ENSMUSG00000092763, E130102H24Rik, Gm12795, Dnajc6, Leprot, Dnai4, Dab1, Gm54246, Gm12731, Pcsk9, Cimap2, Ssbp3, Gm12802, Tmem59, Tceanc2, Ndc1, ENSMUSG00000085549, ENSMUSG00000084874, ENSMUSG00000028612, Magoh, Podn,
Zyg11b, Shisal2a, Gm12741, Zfyve9, Rab3b, Calr4, Dmrta2, ENSMUSG00000085256, Elavl4, Agbl4, ENSMUSG00000084673, Spata6, Trabd2b, Foxd2, Foxd2os, Tal1, Cyp4x1, Cyp4x1os, ENSMUSG00000082043, Atpaf1, Gm29434, Tmem275, Dmbx1, Faah, Nasp,
Hpdl, Zswim5, Ptch2, Tmem53, Armh1, Rnf220, ENSMUSG00000085749, ENSMUSG00000087228, Eri3, Slc6a9, Gm17114, Ccdc24, Hyi, Cdc20, Gm12857, Ebna1bp2, Cfap57, Or10ak8, Gm12861, Slc2a1, Kcnq4, Col9a2, Rlf, Ppt1, Mycl,
Heyl, Pabpc4, ENSMUSG00000089588, Macf1, Mycbp, 1700021L23Rik, ENSMUSG00000088933, Pou3f1, ENSMUSG00000098760, Inpp5b, 1700125G02Rik, Cdca8, Airim, Meaf6, Gm12932, Zc3h12a, Grik3, 2610028E06Rik, Map7d1, Adprs, Ago3, Ago4, Clspn, 5730409E04Rik, Zmym4,
Dlgap3, Gjb4, CK137956, Zscan20, Gm12958, A3galt2, Rnf19b, 1700086P04Rik, Nhsl3, Tssk3, Fam229a, Gm12979, Marcksl1, Kpna6, ENSMUSG00000073753, Col16a1, Hcrtr1, Zcchc17, Snrnp40, A930031H19Rik, ENSMUSG00000078531, Gm12962, Gm42321, Gm12978, Tmem200b,
Gm50475, ENSMUSG00000084869, Snora16a, Snhg12, ENSMUSG00000105911, Snora73a, Snora73b, Snhg3, Gm17300, Xkr8, Smpdl3b, Cd164l2, Wdtc1, Slc9a1, Mir5122, Gpatch3, Zdhhc18, Hmgn2, Gm13061, Zfp593os, Zfp593, Gm30191, Pdik1l, Slc30a2, Selenon,
Maco1, Rsrp1, Gm37270, Stpg1, Nipal3, Ifnlr1, Hmgcl, Pithd1, Tcea3, Kdm1a, Lactbl1, Ephb2, 1700037C06Rik, Gm13001, Wnt4, Usp48, Rap1gapos, Ece1, ENSMUSG00000085823, Eif4g3, Mir6399, Sh2d5, Kif17, Cda, Pla2g2f,
Otud3, Akr7a5, Slc66a1, Gm21969, Mir7020, Pax7, Gm13027, Igsf21, Gm13016, Gm26226, Sdhb, Cplane2, ENSMUSG00000085395, Clcnkb, Hspb7, ENSMUSG00000048406, AI507597, Ddi2, Ctrc, 4930455G09Rik, Gm13053, Tmem51, Tmem51os1, Gm13062, Kazn,
Lrrc38, Pramel12, Smarca5-ps, Gm13135, Miip, Fv1, Nppa, Mir7022, Fbxo44, Disp3, Gm13206, Exosc10, Tardbp, ENSMUSG00000081086, Pex14, Dffa, Tmem274, Gm13071, Ctnnbip1, Gm24381, ENSMUSG00000086949, Clstn1, Pik3cd, Spsb1, Gm13067,
Gpr157, ENSMUSG00000082140, Eno1, Rps15a-ps3, Vamp3, Gm37141, Thap3, Klhl21, Espn, Hes3, Rpl22, Gm25880, Lrrc47, Gm13114, Trp73, Arhgef16, ENSMUSG00000084987, Prdm16, Prdm16os, Ttc34, Hes5, Gm20421, Plch2, Cfap74, Mmp23,
Fndc10, Tmem240, 1500002C15Rik, Aurkaip1, Ints11, Cptp, C1qtnf12, Gm13648, Noc2l, Samd11, ENSMUSG00000111895, Gm43113, ENSMUSG00000105864, Cfap69, Zfp804b, Gm43478, ENSMUSG00000086528, Adam22, Rundc3b, Abcb1b, Gm5106, Elapor2, Gm15734, ENSMUSG00000105348, Sema3a,
Cacna2d1, Gnat3, Magi2, Gm29254, Phtf2, Tmem60, A630072M18Rik, Fam185a, Ccdc146, Napepld, Reln, Kmt2e, Tomm7, Gm5575, Fastk, Tmub1, ENSMUSG00000105858, Agap3, ENSMUSG00000104190, Gbx1, Asb10, Wdr86, Crygn, Prkag2os2, ENSMUSG00000090671,
Dpp6, Cnpy1, 9530036O11Rik, Shh, ENSMUSG00000093302, ENSMUSG00000093875, Hadha, Hadhb, Adgrf3, Drc1, Cenpa, ENSMUSG00000106229, Ost4, Cgref1, Tcf23, Slc5a6, Atraid, Cad, Gm9924, Ucn, Zfp513, Fndc4, Zfp512, Gm43659, ENSMUSG00000106950,
Gm43695, Pisd, Depdc5, ENSMUSG00000106896, Letm1, Nsd2, Mxd4, Rnf4, Fam193a, Sh3bp2, Adra2c, E130018O15Rik, Hmx1, Trmt44, Acox3, Htra3, Sh3tc1, Ablim2, Afap1, Mir7689, Sorcs2, Grpel1, 2210406O10Rik, Mrfap1, Wfs1,
Jakmip1, ENSMUSG00000107307, Evc2, Gm20052, Stx18, Nsg1, Zbtb49, Lyar, Drd5, Wdr1, Zfp518b, Clnk, Gm25377, Nkx3-2, ENSMUSG00000107193, Gm43020, Cc2d2a, Cd38, Prom1, Tapt1, Gm42984, Gm42981, Gm43505, Qdpr, Ncapg,
1600023N17Rik, 4930405L22Rik, Gm43426, Gm43318, Adgra3, Gm42460, Mir6417, Dhx15, 9230114K14Rik, Ccdc149, Gm43686, Lgi2, Sepsecs, ENSMUSG00000106538, Sel1l3, Gm10441, Cckar, Gm15820, Gm42635, Gm23708, Nwd2, ENSMUSG00000104868, Pgcka1, ENSMUSG00000093029, Fam114a1,
Mir574, Klhl5, Klb, Gm43289, Gm43290, Gm42726, ENSMUSG00000106768, Gm43772, Gm43281, Phox2b, Gm42737, ENSMUSG00000106837, ENSMUSG00000093129, Slc10a4-ps, Slain2, ENSMUSG00000052154, Slc10a4, Zar1-ps, Gm42668, 1700071G01Rik, Gm42732, Spata18, ENSMUSG00000106735, Rasl11b, Fip1l1,
Chic2, Gsx2, Gm18345, Kit, Tmem165, Gm42665, Cep135, Srp72, Spmap2l, ENSMUSG00000106783, Rest, Igfbp7, Adgrl3, Gm25765, Epha5, Tmprss11b, Gm16579, Gm43055, Slc4a4, Gc, Npffr2, Adamts3, Ankrd17, ENSMUSG00000088075, Ereg,
Gm19610, G3bp2, Ppef2, Stbd1, Sowahb, 2010109A12Rik, Ccni, ENSMUSG00000104955, Gm33370, Prdm8, ENSMUSG00000089809, Enoph1, Hnrnpdl, ENSMUSG00000098355, Lin54, Gm19620, Hpse, Mrps18c, Helq, Gm43511, Wdfy3, ENSMUSG00000106492, Gm42620, Gm43547, Hsd17b11,
Nudt9, Mir5619, Gm43545, Lrrc8b, ENSMUSG00000105826, Lrrc8d, Gm32921, ENSMUSG00000099061, Gm29464, Gm43423, Ephx4, Gm42902, Gfi1, ENSMUSG00000090030, Dipk1a, Dr1, Fgfrl1, Zfp1007, ENSMUSG00000072762, Zfp932, ENSMUSG00000097863, Ankle2, ENSMUSG00000104970, P2rx2, Lrcol1,
ENSMUSG00000096238, Gm43118, Mn1, C130026L21Rik, Gm42489, ENSMUSG00000104538, 1700028D13Rik, ENSMUSG00000099010, Tpst2, Gm27004, Gm43246, Gm42161, Sgsm1, Wscd2, Coro1c, Gm42797, Ssh1, Foxn4, Kctd10, Mmab, Mvk, Tchp, Mir7028, Oasl2, 2210016L21Rik,
ENSMUSG00000106838, Cabp1, Rnf10, Triap1, Gatc, Gm13832, Msi1, Gm43231, Rab35, 1110006O24Rik, Cit, ENSMUSG00000086055, Ccdc60, Gm42853, Gm42854, Srrm4, Gm43122, Suds3, ENSMUSG00000086047, BC051077, Ksr2, Tesc, Gm9754, Gm26411, Hrk,
ENSMUSG00000089248, ENSMUSG00000095477, Gm30657, ENSMUSG00000082365, ENSMUSG00000080412, Gm15690, Ddx54, Rita1, Rasal1, Gm15749, Dtx1, Oas2, Rph3a, Gm42930, Hectd4, Trafd1, Gm42020, Gm15546, Acad10, Brap, Gm43571, Cux2, LOC118568726, Myl2, Ccdc63,
Ppp1cc, Gm42748, Tctn1, Atp2a2, Ift81, P2rx7, Gm10064, Camkk2, Gm43684, Kdm2b, A930024E05Rik, Orai1, ENSMUSG00000106555, AI480526, 4932422M17Rik, Bcl7a, Mlxip, Gm15747, Gm15751, Mir7032, Abcb9, Mphosph9, Mtrfr, Rilpl1, Gm43034,
Ddx55, Atp6v0a2, Gm42838, Gm43756, Tmem132b, 1700081B01Rik, 4930572K03Rik, Slc15a4, Gm43474, Gm42817, Gm42495, Gm42498, ENSMUSG00000105271, Rimbp2, ENSMUSG00000104681, Mmp17, Gm6139, Psph, Sumf2, Chchd2l2, Nupr2, Vkorc1l1, Gusb, Tpst1, Kctd7,
Gm6598, A330070K13Rik, Caln1, ENSMUSG00000106570, Gm42992, Gm42996, Gtf2i, Clip2, Gm42884, Eif4h, Eln, ENSMUSG00000107318, Tmem270, Mettl27, 9030607J07Rik, Wbscr25, Abhd11os, Stx1a, Bud23, Dnajc30, Mlxipl, ENSMUSG00000106913, Mir7033, Zp3, Upk3bl,
Rasa4, Polr2j, Gm43604, Sh2b2, ENSMUSG00000086220, Mir721, Cux1, ENSMUSG00000092402, ENSMUSG00000098131, Ap1s1, Gm3054, ENSMUSG00000106466, Ache, Mir8116, Trip6, Slc12a9, ENSMUSG00000106476, Pop7, 9130604C24Rik, ENSMUSG00000106237, Gm36266, Agfg2, Nyap1, Spacdr, Mepce,
Zkscan1, Gm43493, Zscan21, Zfp113, Cops6, Cnpy4, Taf6, Lamtor4, Gal3st4, Cox19, Mir339, Chlsn, ENSMUSG00000064694, Gm42423, Gm43704, ENSMUSG00000087248, Snx8, Chst12, Amz1, Gna12, Sdk1, Mmd2, Slc29a4, Ints15, Grid2ip,
Daglb, Fam220a, Smim10l3, Usp42, ENSMUSG00000097287, Lmtk2, Bhlha15, Tecpr1, Gm43267, Bri3, Tmem130, Gm23995, Pdap1, Bud31, Zkscan14, 1700001J03Rik, Cdk8, Gm34333, 4930573C15Rik, Rasl11a, Gsx1, Pdx1, Plut, Cdx2, Slc46a3,
Slc7a1, Ubl3, ENSMUSG00000106899, ENSMUSG00000087647, Gm43600, 8430423G03Rik, Gm15409, ENSMUSG00000108207, Tex26, Hsph1, B3glct, Fry, ENSMUSG00000106738, Brca2, Gm43598, Gm26013, Kl, Gm18222, Calcr, Casd1, Sgce, Peg10, Gm20714, Pon1, Pon3,
Asb4, Dync1i1, Sem1, Dlx6, Asns, Gm8428, Nxph1, Thsd7a, Foxp2, Tes, Gm15473, Gm4876, Cav2, Cav1, Met, ENSMUSG00000098767, ENSMUSG00000098525, ENSMUSG00000098874, ENSMUSG00000098570, ENSMUSG00000098791, Wnt16, Ptprz1, Tmem229a, Pot1a, ENSMUSG00000043340,
Gm42547, Arf5, Snd1, LOC118567373, Prrt4, Ccdc136, ENSMUSG00000104796, Atp6v1f, Kcp, ENSMUSG00000097137, Tnpo3, Tspan33, Nrf1, Mir182, Cpa1, ENSMUSG00000086542, Mest, ENSMUSG00000098260, Gm6117, Gm13848, Gm43154, Plxna4, ENSMUSG00000087613, Slc23a4, Cnot4,
Stmp1, Fam180a, 9330158H04Rik, Tmem213, Atp6v0a4, Zc3hav1l, Klrg2, Clec2l, Parp12, 4930599N23Rik, Gm26008, 8030453O22Rik, Adck2, Dennd11, Tas2r137, Or9a7, Tas2r138, ENSMUSG00000076490, Gstk1, Casp2, Gm44284, 2010310C07Rik, Tcaf1, Or2a25, Gm17472,
Gm44211, Gm43883, Mir704, Zfp282, Zfp212, Zfp777, ENSMUSG00000092928, Atp6v0e2, 1700026J14Rik, Lrrc61, Gm38804, AI854703, ENSMUSG00000108130, ENSMUSG00000107943, Malsu1, Npy, ENSMUSG00000118645, ENSMUSG00000107993, Snx10, Gm15050, Gm24355, Jazf1, Tril, Gm16499, ENSMUSG00000108060,
Chn2, Prr15, Nod1, Crhr2, Neurod6, Pde1c, Avl9, Kbtbd2, ENSMUSG00000108080, Nap1l5, Tigd2, A530053G22Rik, Gm44389, Snca, Ccser1, ENSMUSG00000097924, Prdm5, ENSMUSG00000085689, ENSMUSG00000092394, Gm25260, Gadd45a, E230016M11Rik, Gm44052, Igkv2-137, Igkv1-132,
Igkv1-131, Igkv14-126, Igkv9-123, Igkv4-86, Gm43710, Igkv1-35, Igkv6-20, Gm42720, Gm23485, Gm1070, St3gal5, Atoh8, Tmem150a, Mat2a, Kcmf1, Ctnna2, ENSMUSG00000097940, Lrrtm4, Gm44228, Gm44242, Gm44202, Gm20383, Gm45145, Loxl3, Dok1,
ENSMUSG00000079511, Ccdc142, Mrpl53, ENSMUSG00000087578, Wbp1, Rtkn, Slc4a5, Mthfd2, Gm43890, ENSMUSG00000108780, Dguok, Tex261, Gm44750, Gm15475, Cyp26b1, Gm5878, Spr-ps1, Rab11fip5, Noto, Smyd5, Alms1, Gm7542, Tia1, Snrnp27, Anxa4,
Gm44416, ENSMUSG00000107780, Gkn3, Prokr1, Efcc1, Gm44210, Rab7, Rpn1, ENSMUSG00000108010, Gm44388, Dnajb8, Kbtbd12, Mgll, ENSMUSG00000097730, ENSMUSG00000060416, Gm44204, Chchd6, Gm20426, Slc41a3, Iqsec1, Nup210, Wnt7a, ENSMUSG00000108804, ENSMUSG00000097693, 1810044D09Rik,
Chchd4, Slc6a6, Gm45828, Grip2, 4930590J08Rik, Fgd5, Rbsn, Suclg2, Tafa1, ENSMUSG00000065017, ENSMUSG00000094510, ENSMUSG00000088699, Gm43948, Pdzrn3, Gm44171, Chl1, Cntn4, Gm15631, Crbn, Lrrn1, Setmar, Itpr1, Gm44125, Grm7, Gm20387,
ENSMUSG00000100219, Oxtr, ENSMUSG00000083443, Srgap3, Gm44081, ENSMUSG00000094189, Lhfpl4, Ttll3, Il17rc, Creld1, Prrt3, Gm44200, Sec13, Gm44167, Atp2b2, Gm15082, Gm15083, Slc6a1, Vgll4, Gm18325, Mkrn2, Raf1, ENSMUSG00000107994, ENSMUSG00000098477, ENSMUSG00000108204,
Mbd4, Ift122, Rho, Plxnd1, ENSMUSG00000092625, Washc2, 9530062K07Rik, Gm6227, 6820426E19Rik, Gm43863, ENSMUSG00000107933, Wnt5b, Gm20692, Hdhd5, 1700072O05Rik, Bid, Tuba8, Slc6a12, A2m, Phc1, Rps27a-ps3, Aicda, Gm16557, Gdf3, Gm5112,
Foxj2, Gm26826, Clstn3, Grcc10, Rnu7, Gm45234, Eno2, Gnb3, P3h3, Gpr162, Cops7a, Iffo1, Gapdh, ENSMUSG00000101191, Ano2, Kcna5, Kcna1, ENSMUSG00000106898, Fgf6, ENSMUSG00000081113, ENSMUSG00000106843, Parp11, Gm42739, Prmt8, Mir7233,
Gm19065, Gm44190, Gm44247, ENSMUSG00000107728, Mansc1, Cdkn1b, Fam234b, ENSMUSG00000065187, Gm26105, Eps8, Dera, Lmo3, Gm44266, ENSMUSG00000107572, Plekha5, ENSMUSG00000084477, Pde3a, ENSMUSG00000100707, Slco1c1, Slco1a5, Gm7457, Gm44306, Gm23272, Gm26666, Bcat1,
Gm15687, Gm43910, Etfrf1, Dnai7, Kras, Gm15706, Gm23498, Lmntd1, Sspn, Tm7sf3, E330012B07Rik, Ccdc91, ENSMUSG00000072660, Ergic2, 4732416N19Rik, Gm17216, ENSMUSG00000063171, Gm44021, 4930528G23Rik, Caprin2, Gm43913, ENSMUSG00000085355, Dennd5b, ENSMUSG00000084083, Gm21814,
AU018091, Mir295, Mir294, Mir291b, Mir293, Prkcg, Gm44151, 3300002P13Rik, Cacng6, Ndufa3, Tmc4, Syt5, Brsk1, Cox6b2, Il11, Shisa7, Zfp524, Fiz1, Gm44973, ENSMUSG00000109549, Gm16307, Gm44587, Zscan18, Zfp329, Rps5,
Rnf225, Zbtb45, Ehd2, Meis3, Inafm1, Sae1, ENSMUSG00000065893, Npas1, Ap2s1, Dact3, 9330104G04Rik, Pnma8b, Pnma8c, Gm44566, Ccdc61, Nova2, Foxa3, Rsph6a, Gipr, Eml2, Mir330, Opa3, Vasp, Rtn2, ENSMUSG00000097266,
Fosb, Mark4, Bloc1s3, Nkpd1, Gemin7, Zfp296, Tomm40, Cblc, Gm16175, Rpl7a-ps8, Nlrp9b, Zfp180, Zfp235, Zfp111, Zfp109, ENSMUSG00000118444, ENSMUSG00000118477, Zfp61, Plaur, Cadm4, Phldb3, Ceacam10, Rps19, Erfl, Gm44970,
Grik5, Pou2f2, Zfp526, Erf, Cxcl17, Snrpa, Actmap, Itpkc, Hipk4, Pld3, 2310022A10Rik, ENSMUSG00000108592, Ttc9b, Zfp607b, Zfp60, Zfp850, Eid2, Dll3, Supt5, Rps16, Gmfg, Lrfn1, Gm53047, ENSMUSG00000108925, Nccrp1,
Pak4, Acp7, Nfkbib, ENSMUSG00000109307, Gm26604, Rasgrp4, 2200002D01Rik, Wdr87, Zfp30, Zfp790, Zfp940, Gm26554, Zfp14, Gm26920, Zfp566, Zfp260, Capns1, Tbcb, Polr2i, Ovol3, 1700020L13Rik, Clip3, Nfkbid, Aplp1, Nphs1,
Kirrel2, ENSMUSG00000109509, Arhgap33, Proser3, Igflr1, Etv2, Dmkn, Krtdap, Ffar2, Gm29439, Lsr, Fam187b, Fxyd1, Lgi4, Uba2, Pdcd2l, Gpi1, Garre1, Gm12756, Chst8, Pepd, Lrp3, Slc7a9, Zfp536, ENSMUSG00000108334,
1600014C10Rik, Plekhf1, Pop4, Gm28453, Zfp939, ENSMUSG00000046372, Zfp619, Gm44573, Gm33989, ENSMUSG00000087914, 4933402C06Rik, Vstm2b, 2610021A01Rik, Zfp788, Zfp975, Gm17768, Siglecl2, Zfp819, Klk11, Klk9, Klk4, 1700028J19Rik, 2410002F23Rik, Gm26247, Gm28496,
Gm23991, ENSMUSG00000095472, ENSMUSG00000096296, Gm7238, Shank1, Gm44757, Syt3, Gm45124, ENSMUSG00000108322, Pold1, 2310016G11Rik, Fuz, Ap2a1, Slc17a7, Gfy, Dkkl1, Tead2, Slc6a16, Kcna7, Tulp2, Bcat2, Rasip1, Sack1e, ENSMUSG00000003271, Cyth2,
Gm45444, Kcnj14, Grin2d, Odad1, Gm45442, Abcc6, Gm18706, Gm45487, Ush1c, ENSMUSG00000109962, Myod1, Kcnc1, Gm45311, Gm15700, Gm45310, Sergef, Saal1, Ldha, LOC102637012, Ptpn5, ENSMUSG00000109203, Nav2, Gm38059, Prmt3, Gm44822,
Nell1, Nell1os, Ano5, Slc17a6, Gm29296, Svip, Luzp2, Gm44898, Gm44616, Nipa2, ENSMUSG00000087178, Nipa1, Oca2, Gabrb3, Gm44853, Atp10a, 9330162G02Rik, Gm44627, Gm32633, Trpm1, Mir6416, Gm44765, Mtmr10, Gm45212, Mphosph10,
Mcee, Nsmce3, BC046251, Gm45213, Gm23042, Gm44752, Aldh1a3, ENSMUSG00000109039, Ttc23, 4833412C05Rik, Fam169b, ENSMUSG00000086628, ENSMUSG00000094854, Gm29683, Gm44948, ENSMUSG00000109021, ENSMUSG00000089401, 6030442E23Rik, Gm28746, ENSMUSG00000108778, Gm30075, A730056A06Rik, Gm44553, Gm44552, Chaserr,
Gm44737, Fam174b, Gm45005, 0610006L08Rik, Sv2b, 1500012K07Rik, Gm45139, Gm45059, Mir7-2, Acan, Gm26633, Mfge8, Abhd2, ENSMUSG00000108387, Fanci, Mir9-3hg, Mir9-3, ENSMUSG00000108616, Gm45168, Gm45169, Gm45170, Rhcg, LOC118567517, Kif7, ENSMUSG00000108506,
Mesp2, Idh2, Vps33b, Rccd1, Hddc3, Gm15880, Gm45718, Pde8a, Rps17, Ap3b2, BC048679, Homer2, Tm6sf1, Bnc1, Sh3gl3, Gm45089, Adamtsl3, ENSMUSG00000109383, 4933430H16Rik, Gm39043, Gm44993, Gm44928, Tmem135, Gm44995, Hikeshi,
2310010J17Rik, Gm45223, Dlg2, Gm45159, Gm45161, Gm45177, ENSMUSG00000108826, Ccdc90b, Ankrd42, Gm37008, Gm45199, Gm15413, Gm15416, Thrsp, Rsf1, Acer3, Gm44980, Emsy, Gm45132, ENSMUSG00000091496, Gm45187, Dgat2, Gm18943, Gm45591, Gdpd5,
Gm15635, ENSMUSG00000109559, Neu3, Pold3, Plekhb1, Stard10, Gm45548, ENSMUSG00000110301, Xntrpc, Rnf121, Xndc1, Trpc2, Art1, Rrm1, Or52m2, Or52i2, Trim68, Gm45527, Or51d1, Or51e1, Or51s1, Or52ad1, Or51b6, Or52n4, Or52n20,
Or52l1, ENSMUSG00000073908, Smpd1, Apbb1, Trim3, Arfip2, ENSMUSG00000089847, Gm45799, Rrp8, Ilk, Ppfibp2, Ovch2, Gm5053, Tub, Ric3, ENSMUSG00000109107, Ascl3, Dennd5a, Tmem41b, Swap70, ENSMUSG00000060777, Adm, Lyve1, Galnt18, Usp47,
Mical2, ENSMUSG00000085049, Tead1, ENSMUSG00000085945, Rassf10, Far1, Spon1, Copb1, Pde3b, 4933406I18Rik, Cyp2r1, Insc, ENSMUSG00000089348, Gm45025, 1110004F10Rik, ENSMUSG00000087621, Plekha7, Snord14a, Rps13, Gm44777, Rps15a, Gm45155, Syt17, Itpripl2, Tmc5,
Gm44763, Gpr139, Umod, Acsm5, Acsm2, Acsm4, Lyrm1, Dcun1d3, Ldaf1, ENSMUSG00000109445, Crym, E130201H02Rik, Mosmo, ENSMUSG00000097343, Mettl9, ENSMUSG00000053358, Hs3st2, 1700025J12Rik, 4933432K03Rik, Gga2, Ndufab1, Prkcb, Gm45191, Cacng3, Gm29759,
Tnrc6a, Zkscan2, Hs3st4, Gm27040, 3100003L05Rik, Gm44876, Gm44874, Gsg1l, 1700123J17Rik, Gm30928, Cd19, Atp2a1, Cln3, Sgf29, 2510046G10Rik, Coro1a, Ypel3, ENSMUSG00000055323, Tbx6, Aldoa, Doc2a, Ino80e, Hirip3, Prrt2, AI467606,
Qprt, Zfp553, Zfp771, Itgal, 1700008J07Rik, Tmem265, Gm44759, Hsd3b7, Itgam, Gm22809, ENSMUSG00000108596, Gm44850, Slc5a2, Mir3103, Inpp5f, Gm44674, Mcmbp, ENSMUSG00000109225, Htra1, Fam24b, Hmx2, Gpr26, Chst15, Gm35147, ENSMUSG00000108858,
Gm45501, ENSMUSG00000110282, Gm45671, Dhx32, Fank1, Adam12, D7Ertd443e, Nps, ENSMUSG00000109598, Ptpre, Gm6249, Mgmt, 9430038I01Rik, Tcerg1l, Dpysl4, Stk32c, ENSMUSG00000110115, Inpp5a, Kndc1, Utf1, Zfp511, Tubgcp2, Caly, Echs1, Sprn,
Or12j2, Or13a24, Zfp941, Scgb1c1, C330022C24Rik, Cimap1a, Bet1l, Ric8a, Gm45785, B4galnt4, Gm5905, Rassf7, Cdhr5, Sct, Eps8l2, B230206H07Rik, Gatd1, Cend1, Muc6, Muc2, Brsk2, Mir3104, Mob2, Dusp8, ENSMUSG00000109958,
Krtap5-26, Ctsd, Nctc1, Mir483, Igf2, Gm6471, Ascl2, Cd81, R74862, Trpm5, Kcnq1, Gm38321, ENSMUSG00000099240, Gm38095, Gm44732, Cttn, Gm14376, Fadd, Ano1, Fgf4, Fgf15, ENSMUSG00000096999, Bc1, Ccnd1, Gm45181,
Smim38, Vmn2r-ps88, Pnpla6, Camsap3, Evi5l, Lrrc8e, Tgfbr3l, Cers4, Gm7461, Gm6410, ENSMUSG00000109515, ENSMUSG00000108941, 4933430N04Rik, 4930453L07Rik, ENSMUSG00000109551, Myo16, 9530052E02Rik, Irs2, ENSMUSG00000109029, Rab20, ENSMUSG00000096957, Cars2, Ing1, Ankrd10, Mir7238,
ENSMUSG00000031510, Gm15875, Mcf2l, ENSMUSG00000086770, Mir9768, F7, Grtp1, ENSMUSG00000099338, Adprhl1, Atp4b, Grk1, Rasa3, Cfap97d2, Cdc16, Upf3a, Gm37844, Gm24469, Mcph1, Angpt2, Gm45493, ENSMUSG00000083218, ENSMUSG00000098476, Gm21769, 6820431F20Rik, 2610005L07Rik,
Defb2, Defb10, Ckap2, Tpte, Ikbkb, Kat6a, Ank1, Nkx6-3, Tcim, Adam3, Htra4, Gm45745, Gm39147, ENSMUSG00000110110, Gm45343, Ddhd2, Gm17484, Gm45692, ENSMUSG00000109961, 2310008N11Rik, ENSMUSG00000110345, Adgra2, Chrna6, Gm45489, Dusp26,
Tti2, Snord13, Nrg1, ENSMUSG00000097442, ENSMUSG00000110015, ENSMUSG00000110130, Cldn23, Lonrf1, Trmt9b, ENSMUSG00000081316, Fgf20, Mir7666, Mtmr7, Mtus1, Gm6284, Triml2, Fat1, ENSMUSG00000110409, Mtnr1a, Cyp4v3, Fam149a, ENSMUSG00000084954, Ufsp2, Cfap96, ENSMUSG00000088629,
Stox2, Cdkn2aip, E030037K01Rik, Cldn24, Dctd, Gm45577, Aga, Glra3, Hand2os1, ENSMUSG00000109697, Hdnr, Hmgb2, Gm45360, ENSMUSG00000110238, ENSMUSG00000110419, Gm45634, Gm45651, Gm16178, 1700001D01Rik, Spock3, Gm45461, Cpe, Marchf1, Nat3, 1700125H03Rik,
Ints10, Zfp781a, Gmip, Lpar2, Cilp2, Sugp1, Mau2, Homer3, Cope, Ddx49, ENSMUSG00000109523, Crtc1, Ell, Pde4c, Mpv17l2, Il12rb1, Kcnn1, Ccdc124, Slc5a5, Tmem221, Niban3, Mir6769b, Fcho1, Zfp709, Zfp882,
Zfp617, Tpm4, Hsh2d, Gm45705, Hmgxb4, Tom1, Gm45822, ENSMUSG00000074235, ENSMUSG00000064926, Smad1, Gm45601, Gm45602, Otud4, ENSMUSG00000094594, Gm45434, Frem3, Usp38, Inpp4b, Clgn, Tecr, ENSMUSG00000110580, Dnajb1, Adgre5, Samd1, 1700067K01Rik,
Misp3, Mir1199, Palm3, Dcaf15, Gm26887, Mir27a, Mir24-2, Mir23a, Gm26532, Mir3074-2, Zswim4, Yju2b, Dand5, Calr, ENSMUSG00000087685, Syce2, Klf1, Rtbdn, Prdx2, Thsd8, ENSMUSG00000118643, Junb, Hook2, Get3, Gng14,
Zfp791, Vps35, Orc6, Gpt2, Dnaja2, Neto2, Mir8109, Itfg1, Phkb, Gm27168, Gm10637, Gm27169, Gm27207, Cbln1, Gm2694, Gm2716, Brd7, Nkd1, Snx20, Cyld, Gm35850, Gm6658, Rpgrip1l, Fto, ENSMUSG00000090778,
Gm45293, ENSMUSG00000110304, Irx3, ENSMUSG00000046413, ENSMUSG00000099812, Gm36670, ENSMUSG00000110274, Gm45332, Gm45334, Irx6, Gm45505, Slc6a2, ENSMUSG00000097194, Cpne2, Pllp, Cx3cl1, Ciapin1, Coq9, Gm45758, Gm31036, Kifc3, Csnk2a2, Gm31518, Gins3, Ndrg4,
Cnot1, Cdh11, Gm10631, Cmtm2a, Cmtm3, Terb1, Ca7, Ces4a, B3gnt9, Hsf4, E2f4, Mir328, Tmem208, Fbxl9, Slc9a5, Plekhg4, Hsd11b2, Ripor1, Mir1966, Ctcf, Carmil2, Cenpt, Pskh1, Lcat, Mir7074,
Esrp2, ENSMUSG00000054069, Utp4, Chtf8, Derpc, Cyb5b, Wwp2, Gm20686, Mir3108, ENSMUSG00000092821, Hp, Ap1g1, Gm45888, Tle7, Calb2, Mtss2, Cog4, Sf3b3, Ddx19a, Clec18a, Znrf1, Cfdp1, Chst5, Kars1, Gm24291,
Mon1b, Vat1l, Clec3a, Cdyl2, Gcsh, Hsd17b2, Mphosph6, ENSMUSG00000074065, Cdh13, Necab2, Dnaaf1, Hsdl1, Atp2c2, Gm45747, Mir7687, Gins2, ENSMUSG00000097773, Foxf1, Map1lc3b, Jph3, Ca5a, Zfp469, Cyba, Gm26497, Trappc2l,
Galns, ENSMUSG00000110523, Acsf3, Gm39271, Fanca, Spire2, Def8, Afg3l1, Dbndd1, Drc4, ENSMUSG00000088632, Rhou, 4732419C18Rik, Gm15775, Pgbd5, Arv1, Ttc13, Gm45856, Exoc8, Coa6, Gm45805, Gm45746, Ddi1, Dcun1d5, Dync2h1,
Birc3, Pgr, Gm16833, ENSMUSG00000111212, Phxr4, ENSMUSG00000093092, ENSMUSG00000111198, Izumo1r, Med17, Cep295, Slc36a4, Or7g28, Gm7751, Zfp560, ENSMUSG00000110910, Zfp26, Shfl, Ppan, Mrpl4, Icam1, Icam4, Gm26592, Zglp1, Fdx2, Gm49373,
Keap1, Cdkn2d, Slc44a2, Gm20519, Yipf2, Timm29, Rab3d, Elof1, ENSMUSG00000111856, Pigyl, 1810064F22Rik, Matcap2, Rp9, Gm48255, Gm18377, Herpud2, Gm29642, Septin7, Eepd1, B3gat1, Glb1l2, Gm48801, Igsf9b, Opcml, Gm47677,
Snx19, ENSMUSG00000111109, Gm47716, Adamts8, St14, Prdm10, 4930517E14Rik, Gm18820, ENSMUSG00000106368, Kcnj5, Gm47785, St3gal4, 4930581F22Rik, ENSMUSG00000088056, Srpra, Foxred1, Ddx25, Pknox2, Tbrg1, Or8b38, Or8g36, Or10d3, Or10g7, Scn3b, ENSMUSG00000097205,
Gm48294, Jhy, 1700063D05Rik, Mir100hg, ENSMUSG00000111462, Gm48742, ENSMUSG00000111726, Sorl1, ENSMUSG00000111167, ENSMUSG00000096114, ENSMUSG00000093745, Grik4, Oaf, D630033O11Rik, Gm29961, Nectin1, Gm30373, Gm47345, Mfrp, Gm20444, Gm26737, Abcg4, C2cd2l, Hyou1, ENSMUSG00000111088,
Slc37a4, Upk2, Gm47232, Tmem25, Gm48702, Gm48314, Gm26249, ENSMUSG00000111082, Scn2b, Scn4b, Tmprss13, Fxyd6, Dscaml1, 4833428L15Rik, Tagln, Apoa1, Apoa4, ENSMUSG00000074373, 4930448E22Rik, ENSMUSG00000110864, Gm31557, ENSMUSG00000094893, Gm31816, Gm47161, Rexo2,
Tmprss5, Drd2, Gm11149, Ncam1, Gm4042, Plet1os, Bco2, Il18, Dlat, Alg9, Gm25558, Layn, Mir34b, Mir34c, Pou2af1, Arhgap20, AI593442, Gm1715, Poglut3, Elmod1, Gm48345, Gldn, Dnaja4, Crabp1, Chrna5,
Nrg4, Tmem266, Etfa, Isl2, Gm17226, Pstpip1, Gm47175, Lingo1, Cspg4, Cimap1c, Scamp5, Rpp25, ENSMUSG00000097445, Mpi, Cplx3, Lman1l, Sema7a, Gm16130, Stra6, 1600029O15Rik, Mir6385, Cd276, ENSMUSG00000103486, Rec114, Hcn4,
Gm33180, Parp6, Thsd4, Gm22099, Gm17853, ENSMUSG00000111147, Gm34105, B930092H01Rik, Tle3, ENSMUSG00000074256, Gm47240, Gm47262, Gm7653, Calml4, Gm10653, Skor1, Map2k5, Aagab, Iqch, Gm2553, Gm23344, ENSMUSG00000094411, Snapc5, Gm48855, Hacd3,
Igdcc4, Igdcc3, Kbtbd13, Rasl12, Gm17749, Pif1, Zfp609, Snx22, Ciao2a, Rab8b, Tln2, Vps13c, Gm28195, Rora, B230323A14Rik, Foxb1, Bnip2, Gm28731, Fam81a, Adam10, Aqp9, Aldh1a2, Cgnl1, Gm38111, Zfp280d,
Gm27253, Gm37581, ENSMUSG00000097211, Gm27255, Pygo1, Ccpg1, Pierce2, Pigb, Pigbos1, Rab27a, Gm37326, Gm27233, Gm16551, Gm20649, Gnb5, ENSMUSG00000111348, Bcl2l10, Mapk6, 4933433G15Rik, Lysmd2, ENSMUSG00000093025, Hmgcll1, Gm26903, Sack1b, ENSMUSG00000111580,
Ooep, Col12a1, Gm20648, Myo6, Htr1b, D430036J16Rik, ENSMUSG00000111774, Gm28477, ENSMUSG00000111757, Me1, A330041J22Rik, Snap91, Syncrip, Minar1, 4930524O08Rik, Rasgrf1, Gm37477, ENSMUSG00000101357, Gm5370, Gm16262, Paqr9, Trpc1, Pls1, Gm38375, Tfdp2,
Gm50488, Lrrc78, Rasa2, ENSMUSG00000101365, Gm25607, Clstn2, Prr23a2, Prr23a3, Foxl2, Foxl2os, Mras, Sox14, Pccb, Gm37962, n-R5s88, Mir7243, Ephb1, Ky, Srprb, Gm29600, Gm47328, Bfsp2, ENSMUSG00000089497, Tmem108, Gm37563,
Aste1, Nek11, Atp2c1, Gm38314, Col6a6, Gm29208, ENSMUSG00000086296, Ppm1m, Tlr9, Poc1a, Rpl29, Acy1, Rrp9, Grm2, Tex264, Dock3, ENSMUSG00000092963, Mapkapk3, Gm17040, Hemk1, Cacna2d2, Nprl2, Cyb561d2, Zmynd10, Hyal2,
Gm9917, Hyal1, Gm38150, Slc38a3, Gnat1, Sema3f, Rbm6, Mst1r, Gm23856, Gm37974, 4921523L03Rik, Amigo3, Rnf123, Rhoa, Tcta, Usp4, 1700102P08Rik, Dalrd3, Wdr6, Gm49209, ENSMUSG00000095798, Prkar2a, Gm24259, Celsr3, Plxnb1,
Nme6, ENSMUSG00000070282, Gm23377, Cspg5, Kif9, Klhl18, Nbeal2, Prss43, Prss50, Cripto, ENSMUSG00000089082, Mlh1, Epm2aip1, Stac, Arpp21, 2900079G21Rik, Clasp2, Susd5, 4930520O04Rik, Crtap, Glb1, Tmppe, Dync1li1, Osbpl10, Gm26962,
ENSMUSG00000111398, Tgfbr2, Gm48038, Gm20397, Gm18935, Exog, 4930516B21Rik, Scn10a, Wdr48, Gm2449, Gorasp1, Ttc21a, Xirp1, Rpsa, Gm24044, Gm38642, Myrip, Entpd3, ENSMUSG00000111533, ENSMUSG00000110751, Cck, Sec22c, Hhatl, Higd1a, ENSMUSG00000111079,
1700048O20Rik, Gm39465, Abhd5, Gm47136, Gm35549, Exosc7, Zdhhc3, Fyco1, Ezhip, Shroom4, Usp27x, Gm14379, Ppp1r3f, Tfe3, Otud5, Pim2, Pcsk1n, Rpl22-ps1, Was, Wdr13, Porcn, Xk, Rpgr, Gm14515, Atp6ap2,
Maob, Kdm6a, Chst7, Slc9a7, Uba1, Uxt, A230072C01Rik, ENSMUSG00000083290, Klhl13, Wdr44, Dock11, Pgrmc1, Akap17b, Rpl7-ps9, Sowahd, Zbtb33, Tmem255a, Lamp2, 6030498E09Rik, Stag2, Gm37564, Dcaf12l2, Smarca1, Xpnpep2, Bcorl1,
Rab33a, Zfp280c, Gpr119, Rbmx2, Arhgap36, Or5o1, Igsf1, Or11n2, Stk26, Frmd7, Hs6st2, Gpc3, ENSMUSG00000086173, Mir503, Plac1, ENSMUSG00000081119, ENSMUSG00000086711, Zfp449, Mmgt1, Slc9a6, Zic3, Mir505, Atp11c, Hapstr2, Sox3,
ENSMUSG00000087565, Slitrk2, Fmr1nb, Styx-ps, Mamld1, Mtm1, Cetn2, Nsdhl, Gm14684, Pnma3, Zfp275, Srpk3, Idh3g, Arhgap4, Flna, ENSMUSG00000064981, Rab39b, Gm14717, Prkx, Pdk3, Eif2s3x, Gm14826, Fam90a1b, Apoo, Maged1,
Arhgef9, Asb12, Msn, Heph, Gm14802, Ophn1, Yipf6, ENSMUSG00000073051, Pdzd11, Kif4, Slc7a3, Il2rg, ENSMUSG00000092463, Gjb1, Nhsl2, Gm9109, Dmrtc1a, Nap1l2, Gm14893, Slc16a2, Uprt, Magee1, Fgf16, Pgk1, Taf9b,
Fndc3c1, Chmp1b2, Tent5d, Brwd3, 2810403D21Rik, ENSMUSG00000088298, Zfp711, Dach2, Pabpc5, Cldn34c1, Pcdh19, Sytl4, Armcx1, Pramex1, ENSMUSG00000082602, Tceal8, Bex1, Bex3, ENSMUSG00000065719, Morf4l2, Rab9b, Fam199x, Il1rapl2, Pwwp3b, Tbc1d8b,
Ripply1, Morc4, Frmpd3, Tsc22d3, Psmd10, Atg4a, Col4a5, Ammecr1, Alg13, Amot, ENSMUSG00000099000, Fgd1, Fam120c, A230072E10Rik, Phf8, Gpr173, 3010001F23Rik, Shroom2, Foxr2, Gm15153, Nbdy, ENSMUSG00000109128, Sms, Klhl34, Cnksr2,
Eif1ax, Scml2, Rai2, Reps2, Txlng, Ap1s2, Zrsr2, Bmx, Egfl6, Gm15232, ENSMUSG00000086695
